# negative regulation of macroautophagy

Organism: Candidozyma auris
Source: Gene Ontology annotations
Aspect: biological process
Evidence codes: IEA electronic annotation

Any process that stops, prevents, or reduces the frequency, rate or extent of macroautophagy.

Genes annotated directly (1):
- B9J08_001138: acts upstream of or within, IEA

Identifier: GO:0016242
Synonyms: down regulation of macroautophagy; down-regulation of macroautophagy; downregulation of macroautophagy; negative regulation of starvation-induced autophagy
Parent terms: is a negative regulation of autophagy; is a regulation of macroautophagy
Regulates: negatively regulates macroautophagy
